# PRDM1 (PR/SET domain 1)

Organism: Homo sapiens
Source: TFLink, small-scale evidence

Targets (7):
- GCSAM (germinal center associated signaling and motility): inferred by curator [TRRUST]; PMID 29087512, 21722313
- CIITA (class II major histocompatibility complex transactivator): chromatin immunoprecipitation assay, inferred by curator [FANTOM4_via_DoRothEA, GTRD, TRRUST]; PMID 16765445, 20211142, 17300840, 27924024, 16982896, 29087512
- IFNL1 (interferon lambda 1): inferred by curator [IntAct_via_DoRothEA]; PMID 22058416, 24234451
- MKI67 (marker of proliferation Ki-67): inferred by curator [TRRUST]; PMID 20530581, 29087512
- PCNA (proliferating cell nuclear antigen): chromatin immunoprecipitation assay, inferred by curator [GTRD, TRRUST]; PMID 20530581, 29087512, 27924024
- LMO2 (LIM domain only 2): inferred by curator [TRRUST]; PMID 29087512, 21722313
- MYC (MYC proto-oncogene, bHLH transcription factor): chromatin immunoprecipitation assay, inferred by curator [FANTOM4_via_DoRothEA, GTRD, ReMap, TRRUST]; PMID 29126285, 12032779, 20211142, 27924024, 10713181, 29087512
